Organism: Danio rerio
Source: FishEnrichr library GO Biological Process GeneRIF
Set type: genes linked to the term through PubMed papers that mention both

Genes (16):
192346 arl6ip1 ctnnb1 enpp2 foxj1a hs3st1l2 hs3st3l nherf1a nkd1 nphp4 slc26a2 tapt1b vangl2 wdr18 wnt3a wnt8a

Set: regulation of cilium movement (GO:0003352)
